Organism: Homo sapiens
Source: miEAA, GO Annotations indirect mature

microRNAs (1070):
hsa-miR-3614-5p, hsa-miR-186-5p, hsa-miR-4438, hsa-miR-570-3p, hsa-miR-200a-3p, hsa-miR-7850-5p, hsa-miR-1-3p, hsa-miR-6856-5p, hsa-miR-518f-5p, hsa-miR-1284, hsa-miR-3974, hsa-miR-183-5p, hsa-miR-8071, hsa-miR-4698, hsa-miR-8063, hsa-miR-758-5p, hsa-miR-4724-5p, hsa-miR-372-5p, hsa-miR-4800-5p, hsa-miR-676-5p, hsa-miR-6832-5p, hsa-miR-1587, hsa-miR-4779, hsa-miR-548ai, hsa-miR-6852-3p,
hsa-miR-5682, hsa-miR-548f-5p, hsa-miR-6755-3p, hsa-miR-424-5p, hsa-miR-574-5p, hsa-miR-4774-5p, hsa-miR-3617-3p, hsa-miR-377-5p, hsa-miR-3650, hsa-miR-20a-5p, hsa-miR-1247-3p, hsa-miR-3165, hsa-miR-7843-3p, hsa-miR-4635, hsa-miR-4752, hsa-miR-6758-5p, hsa-miR-487b-3p, hsa-miR-4700-3p, hsa-miR-345-5p, hsa-miR-6885-3p, hsa-miR-3175, hsa-miR-4747-5p, hsa-miR-214-3p, hsa-let-7f-2-3p, hsa-miR-4797-5p,
hsa-miR-324-3p, hsa-miR-3163, hsa-miR-365b-3p, hsa-miR-4757-5p, hsa-miR-7159-3p, hsa-miR-586, hsa-miR-885-3p, hsa-miR-208a-5p, hsa-miR-6844, hsa-miR-4743-5p, hsa-miR-6783-5p, hsa-miR-493-3p, hsa-miR-6827-5p, hsa-miR-6509-5p, hsa-miR-4484, hsa-miR-103a-2-5p, hsa-miR-30b-5p, hsa-miR-602, hsa-miR-2054, hsa-miR-324-5p, hsa-miR-3652, hsa-miR-6768-5p, hsa-miR-3677-5p, hsa-miR-567, hsa-miR-302a-3p,
hsa-miR-5688, hsa-miR-646, hsa-miR-6820-5p, hsa-miR-4667-3p, hsa-miR-4715-3p, hsa-miR-328-5p, hsa-miR-6721-5p, hsa-miR-520a-3p, hsa-miR-370-3p, hsa-miR-185-5p, hsa-miR-323b-3p, hsa-miR-6739-3p, hsa-miR-485-3p, hsa-miR-1245b-3p, hsa-miR-519d-3p, hsa-miR-4432, hsa-miR-6887-5p, hsa-miR-4418, hsa-miR-1185-2-3p, hsa-miR-138-2-3p, hsa-miR-548w, hsa-miR-585-5p, hsa-miR-676-3p, hsa-miR-4282, hsa-miR-6752-5p,
hsa-miR-656-3p, hsa-miR-6760-5p, hsa-miR-526a-5p, hsa-miR-136-3p, hsa-miR-767-3p, hsa-miR-548c-3p, hsa-miR-5580-5p, hsa-miR-4487, hsa-miR-4651, hsa-miR-3915, hsa-miR-6873-5p, hsa-miR-210-3p, hsa-miR-4490, hsa-miR-6763-5p, hsa-miR-4500, hsa-miR-6766-5p, hsa-miR-6865-3p, hsa-miR-153-5p, hsa-miR-331-3p, hsa-miR-548k, hsa-miR-5008-3p, hsa-miR-4270, hsa-miR-30e-3p, hsa-miR-4769-5p, hsa-miR-548e-5p,
hsa-miR-6757-5p, hsa-miR-584-3p, hsa-miR-4654, hsa-miR-513a-3p, hsa-miR-140-3p, hsa-miR-4733-3p, hsa-miR-4693-5p, hsa-miR-491-5p, hsa-miR-4632-5p, hsa-miR-875-3p, hsa-miR-6126, hsa-miR-335-5p, hsa-miR-590-3p, hsa-miR-27a-3p, hsa-miR-17-5p, hsa-miR-4648, hsa-miR-20b-3p, hsa-miR-2467-3p, hsa-let-7e-5p, hsa-miR-3689b-3p, hsa-miR-511-5p, hsa-miR-3064-3p, hsa-miR-4793-5p, hsa-miR-6780a-3p, hsa-miR-520e-3p,
hsa-miR-7855-5p, hsa-miR-33a-3p, hsa-miR-6745, hsa-miR-218-5p, hsa-miR-3065-5p, hsa-miR-4458, hsa-miR-519c-3p, hsa-miR-1207-5p, hsa-miR-4690-3p, hsa-miR-4268, hsa-miR-450b-5p, hsa-miR-548am-3p, hsa-miR-4650-5p, hsa-miR-548aq-5p, hsa-miR-211-5p, hsa-miR-744-5p, hsa-miR-532-5p, hsa-miR-5694, hsa-miR-548as-3p, hsa-miR-19b-3p, hsa-miR-642a-3p, hsa-miR-4796-3p, hsa-miR-328-3p, hsa-miR-6819-5p, hsa-miR-29c-3p,
hsa-miR-548aw, hsa-miR-493-5p, hsa-miR-106b-5p, hsa-miR-3196, hsa-miR-514a-5p, hsa-miR-1238-5p, hsa-miR-6781-3p, hsa-miR-4778-3p, hsa-miR-449c-5p, hsa-miR-331-5p, hsa-miR-2355-3p, hsa-miR-1233-5p, hsa-miR-3681-3p, hsa-miR-4658, hsa-miR-376a-2-5p, hsa-miR-3194-5p, hsa-miR-3121-3p, hsa-miR-4677-5p, hsa-miR-4700-5p, hsa-miR-619-3p, hsa-miR-6778-5p, hsa-miR-548bb-3p, hsa-miR-3922-3p, hsa-miR-6071, hsa-miR-302b-3p,
hsa-miR-6746-5p, hsa-miR-3156-3p, hsa-miR-4256, hsa-miR-505-3p, hsa-miR-942-5p, hsa-miR-223-3p, hsa-miR-3937, hsa-miR-141-3p, hsa-miR-548u, hsa-let-7c-5p, hsa-miR-6807-5p, hsa-miR-6804-5p, hsa-miR-936, hsa-miR-215-5p, hsa-miR-380-3p, hsa-miR-1237-5p, hsa-miR-3129-5p, hsa-miR-7843-5p, hsa-miR-507, hsa-miR-6133, hsa-miR-4515, hsa-miR-548au-5p, hsa-miR-6883-5p, hsa-miR-4649-3p, hsa-miR-6835-3p,
hsa-miR-16-5p, hsa-miR-361-5p, hsa-miR-6129, hsa-miR-4710, hsa-miR-6506-5p, hsa-miR-520d-3p, hsa-miR-4724-3p, hsa-miR-6845-3p, hsa-miR-616-5p, hsa-miR-877-3p, hsa-miR-26b-5p, hsa-let-7g-5p, hsa-miR-1470, hsa-miR-1321, hsa-miR-24-3p, hsa-miR-363-3p, hsa-miR-4436b-3p, hsa-miR-1909-5p, hsa-miR-3167, hsa-miR-940, hsa-miR-4657, hsa-miR-423-3p, hsa-miR-19a-5p, hsa-miR-329-3p, hsa-miR-92b-3p,
hsa-miR-3925-5p, hsa-miR-548an, hsa-miR-4325, hsa-miR-6086, hsa-miR-222-3p, hsa-miR-155-5p, hsa-miR-34c-5p, hsa-miR-342-3p, hsa-miR-7111-5p, hsa-miR-4795-3p, hsa-miR-4644, hsa-miR-3680-3p, hsa-miR-6742-3p, hsa-miR-4716-3p, hsa-miR-662, hsa-miR-7977, hsa-miR-548ap-5p, hsa-miR-3909, hsa-miR-2110, hsa-miR-934, hsa-miR-876-5p, hsa-miR-3616-5p, hsa-miR-409-3p, hsa-miR-2116-3p, hsa-miR-134-3p,
hsa-miR-149-3p, hsa-miR-4491, hsa-miR-6810-5p, hsa-miR-6754-5p, hsa-miR-6736-3p, hsa-miR-1305, hsa-miR-548ba, hsa-miR-6716-5p, hsa-miR-573, hsa-miR-4446-5p, hsa-miR-5089-5p, hsa-miR-6756-5p, hsa-miR-4539, hsa-miR-6726-5p, hsa-miR-6756-3p, hsa-miR-151a-5p, hsa-miR-7106-3p, hsa-miR-4739, hsa-miR-495-3p, hsa-miR-197-3p, hsa-miR-425-3p, hsa-miR-514a-3p, hsa-miR-1290, hsa-miR-765, hsa-miR-4524b-5p,
hsa-miR-514b-3p, hsa-miR-4781-3p, hsa-miR-519a-5p, hsa-miR-9-5p, hsa-miR-1272, hsa-miR-371a-5p, hsa-miR-6744-5p, hsa-miR-125b-5p, hsa-miR-6769a-3p, hsa-miR-361-3p, hsa-miR-548d-3p, hsa-miR-6747-5p, hsa-miR-4264, hsa-miR-548ae-3p, hsa-miR-4672, hsa-miR-216b-3p, hsa-miR-4514, hsa-miR-5700, hsa-miR-1203, hsa-miR-7-1-3p, hsa-miR-509-3p, hsa-miR-519b-5p, hsa-miR-5685, hsa-miR-6832-3p, hsa-miR-3180,
hsa-miR-3926, hsa-let-7a-3p, hsa-miR-6877-5p, hsa-miR-1233-3p, hsa-miR-421, hsa-miR-1249-5p, hsa-miR-106a-5p, hsa-miR-6780a-5p, hsa-miR-3180-3p, hsa-miR-548ay-5p, hsa-miR-218-2-3p, hsa-miR-6797-5p, hsa-miR-518d-5p, hsa-miR-6848-5p, hsa-miR-30e-5p, hsa-miR-509-5p, hsa-miR-8089, hsa-miR-2052, hsa-miR-6505-3p, hsa-miR-4434, hsa-miR-520g-3p, hsa-miR-4764-5p, hsa-miR-378a-5p, hsa-miR-557, hsa-miR-548a-5p,
hsa-miR-513c-5p, hsa-miR-449b-5p, hsa-miR-365a-3p, hsa-miR-4317, hsa-miR-4662a-5p, hsa-miR-221-3p, hsa-miR-5092, hsa-let-7d-5p, hsa-miR-4771, hsa-miR-137-3p, hsa-miR-151b, hsa-miR-1304-5p, hsa-miR-6858-5p, hsa-miR-216a-3p, hsa-miR-205-5p, hsa-let-7f-1-3p, hsa-miR-4284, hsa-miR-548ak, hsa-miR-654-5p, hsa-miR-4447, hsa-miR-571, hsa-miR-92a-1-5p, hsa-miR-548aj-3p, hsa-miR-3660, hsa-miR-146b-3p,
hsa-let-7b-3p, hsa-miR-6812-5p, hsa-miR-631, hsa-miR-144-3p, hsa-miR-4526, hsa-miR-4755-5p, hsa-miR-3924, hsa-miR-514b-5p, hsa-miR-296-3p, hsa-miR-4756-5p, hsa-miR-128-3p, hsa-let-7i-5p, hsa-miR-4436b-5p, hsa-miR-1292-3p, hsa-miR-4772-3p, hsa-miR-7114-3p, hsa-miR-8485, hsa-miR-4537, hsa-miR-892c-5p, hsa-miR-224-3p, hsa-miR-6505-5p, hsa-miR-7515, hsa-miR-3658, hsa-miR-330-3p, hsa-miR-4468,
hsa-miR-2682-3p, hsa-miR-218-1-3p, hsa-miR-130b-5p, hsa-miR-367-3p, hsa-miR-520d-5p, hsa-miR-3140-3p, hsa-miR-4760-3p, hsa-miR-4441, hsa-miR-520g-5p, hsa-miR-378c, hsa-miR-6809-5p, hsa-miR-7161-5p, hsa-miR-4252, hsa-miR-149-5p, hsa-miR-4695-5p, hsa-miR-6857-5p, hsa-miR-548ad-5p, hsa-miR-217-5p, hsa-miR-455-3p, hsa-miR-6720-3p, hsa-miR-4477a, hsa-miR-16-1-3p, hsa-miR-26a-5p, hsa-miR-3648, hsa-miR-6849-3p,
hsa-miR-548t-5p, hsa-miR-2355-5p, hsa-miR-4634, hsa-miR-339-5p, hsa-miR-190a-3p, hsa-miR-4745-5p, hsa-miR-588, hsa-miR-98-5p, hsa-miR-548ae-5p, hsa-miR-6799-5p, hsa-miR-4731-5p, hsa-miR-6828-3p, hsa-miR-4735-5p, hsa-miR-6504-3p, hsa-miR-939-5p, hsa-miR-4789-5p, hsa-miR-500b-3p, hsa-miR-449a, hsa-miR-6742-5p, hsa-miR-182-5p, hsa-miR-548ax, hsa-miR-4433b-5p, hsa-miR-548z, hsa-miR-6771-3p, hsa-miR-6807-3p,
hsa-miR-181b-5p, hsa-miR-1293, hsa-miR-6735-3p, hsa-miR-548aa, hsa-miR-6833-3p, hsa-miR-7159-5p, hsa-miR-423-5p, hsa-miR-1250-3p, hsa-miR-3941, hsa-miR-520c-3p, hsa-miR-34a-5p, hsa-miR-4662b, hsa-miR-6894-5p, hsa-miR-4741, hsa-miR-509-3-5p, hsa-miR-6796-5p, hsa-miR-1298-3p, hsa-miR-6768-3p, hsa-miR-4753-3p, hsa-miR-6515-5p, hsa-miR-27b-3p, hsa-miR-941, hsa-miR-195-5p, hsa-miR-362-5p, hsa-miR-548j-5p,
hsa-miR-548o-5p, hsa-miR-4482-3p, hsa-miR-511-3p, hsa-miR-539-5p, hsa-miR-552-5p, hsa-miR-5583-5p, hsa-miR-93-5p, hsa-miR-891a-3p, hsa-miR-5787, hsa-miR-520b-3p, hsa-miR-4498, hsa-miR-199b-3p, hsa-miR-4647, hsa-miR-30a-5p, hsa-miR-4257, hsa-miR-4723-5p, hsa-miR-497-5p, hsa-miR-191-5p, hsa-miR-5001-3p, hsa-miR-181c-5p, hsa-miR-204-5p, hsa-miR-4722-5p, hsa-miR-7151-3p, hsa-miR-3620-5p, hsa-miR-7856-5p,
hsa-miR-4510, hsa-miR-6828-5p, hsa-miR-6511a-5p, hsa-miR-6838-5p, hsa-miR-6867-5p, hsa-miR-6864-5p, hsa-miR-548ah-5p, hsa-miR-767-5p, hsa-miR-4740-5p, hsa-miR-6729-3p, hsa-miR-5006-3p, hsa-miR-6076, hsa-miR-3612, hsa-miR-548d-5p, hsa-miR-5187-5p, hsa-miR-5009-5p, hsa-miR-23b-3p, hsa-miR-6785-5p, hsa-miR-5189-3p, hsa-miR-204-3p, hsa-miR-6771-5p, hsa-miR-4999-3p, hsa-miR-548ag, hsa-miR-6825-5p, hsa-miR-488-3p,
hsa-miR-6130, hsa-miR-29a-3p, hsa-miR-924, hsa-miR-383-3p, hsa-miR-320a-3p, hsa-miR-1238-3p, hsa-miR-6842-3p, hsa-miR-100-3p, hsa-miR-1286, hsa-miR-4313, hsa-miR-219b-3p, hsa-miR-208b-5p, hsa-miR-519c-5p, hsa-miR-2681-5p, hsa-miR-1827, hsa-miR-5006-5p, hsa-miR-3938, hsa-miR-125a-5p, hsa-miR-4492, hsa-miR-3978, hsa-miR-4443, hsa-miR-1343-3p, hsa-miR-5196-3p, hsa-miR-8058, hsa-miR-889-3p,
hsa-miR-548ao-5p, hsa-miR-5011-5p, hsa-miR-598-3p, hsa-miR-4475, hsa-miR-4306, hsa-miR-607, hsa-miR-4267, hsa-miR-381-3p, hsa-miR-5683, hsa-miR-186-3p, hsa-miR-4503, hsa-miR-505-5p, hsa-miR-583, hsa-miR-362-3p, hsa-miR-4679, hsa-miR-615-3p, hsa-miR-7974, hsa-miR-548j-3p, hsa-miR-6799-3p, hsa-miR-659-3p, hsa-miR-6852-5p, hsa-miR-193a-5p, hsa-miR-6779-5p, hsa-miR-3714, hsa-miR-548am-5p,
hsa-miR-500a-3p, hsa-miR-524-5p, hsa-miR-548h-3p, hsa-miR-34b-5p, hsa-miR-670-3p, hsa-miR-4316, hsa-miR-3689c, hsa-miR-3154, hsa-miR-6851-5p, hsa-let-7f-5p, hsa-miR-548aj-5p, hsa-miR-6893-3p, hsa-miR-1231, hsa-miR-2113, hsa-miR-6731-5p, hsa-miR-98-3p, hsa-miR-6783-3p, hsa-miR-6764-5p, hsa-miR-617, hsa-miR-3148, hsa-miR-188-3p, hsa-miR-7845-5p, hsa-miR-632, hsa-miR-4773, hsa-miR-637,
hsa-miR-302a-5p, hsa-miR-138-1-3p, hsa-miR-4480, hsa-miR-6829-5p, hsa-miR-4768-3p, hsa-miR-6090, hsa-miR-4455, hsa-miR-7106-5p, hsa-miR-4516, hsa-miR-1301-3p, hsa-miR-5047, hsa-miR-6816-5p, hsa-miR-548ay-3p, hsa-miR-371b-5p, hsa-miR-181d-3p, hsa-miR-638, hsa-miR-199a-3p, hsa-miR-4691-3p, hsa-miR-548p, hsa-miR-3192-5p, hsa-miR-3190-3p, hsa-miR-518a-5p, hsa-miR-6735-5p, hsa-miR-6790-5p, hsa-miR-6795-5p,
hsa-miR-29b-3p, hsa-miR-2277-3p, hsa-miR-3129-3p, hsa-miR-7-2-3p, hsa-miR-526b-3p, hsa-miR-4469, hsa-miR-4488, hsa-miR-4763-3p, hsa-miR-548s, hsa-miR-649, hsa-miR-873-5p, hsa-miR-95-5p, hsa-miR-8054, hsa-miR-6516-5p, hsa-miR-4680-5p, hsa-miR-7-5p, hsa-miR-30b-3p, hsa-miR-92a-3p, hsa-miR-4318, hsa-miR-3908, hsa-miR-200b-3p, hsa-miR-4430, hsa-miR-146b-5p, hsa-miR-138-5p, hsa-miR-6500-3p,
hsa-miR-4314, hsa-miR-6842-5p, hsa-miR-196b-5p, hsa-miR-4721, hsa-miR-372-3p, hsa-miR-6871-3p, hsa-miR-6840-3p, hsa-miR-578, hsa-miR-342-5p, hsa-miR-1296-3p, hsa-miR-4677-3p, hsa-miR-5684, hsa-miR-6890-3p, hsa-miR-3138, hsa-miR-4689, hsa-miR-7109-5p, hsa-miR-1468-3p, hsa-miR-450a-2-3p, hsa-miR-31-3p, hsa-miR-6846-5p, hsa-miR-1277-5p, hsa-miR-548bb-5p, hsa-miR-21-5p, hsa-miR-5193, hsa-miR-15a-5p,
hsa-miR-4761-5p, hsa-miR-3185, hsa-miR-3184-5p, hsa-miR-5001-5p, hsa-miR-383-5p, hsa-miR-4695-3p, hsa-miR-2114-5p, hsa-miR-1246, hsa-miR-561-3p, hsa-miR-512-3p, hsa-miR-3150b-3p, hsa-miR-4646-3p, hsa-miR-1260a, hsa-miR-5003-3p, hsa-miR-3613-3p, hsa-miR-30d-3p, hsa-miR-5591-5p, hsa-miR-5196-5p, hsa-miR-6515-3p, hsa-miR-4694-3p, hsa-miR-3189-5p, hsa-miR-4301, hsa-miR-4423-3p, hsa-miR-5007-3p, hsa-miR-548au-3p,
hsa-miR-4784, hsa-miR-518e-5p, hsa-miR-500b-5p, hsa-miR-541-3p, hsa-miR-3671, hsa-miR-6812-3p, hsa-miR-153-3p, hsa-miR-30a-3p, hsa-miR-4664-5p, hsa-miR-200c-3p, hsa-miR-489-3p, hsa-miR-3150a-3p, hsa-miR-1236-3p, hsa-miR-622, hsa-miR-1269b, hsa-miR-1271-5p, hsa-miR-6499-3p, hsa-miR-1304-3p, hsa-miR-302f, hsa-miR-6831-5p, hsa-miR-5699-5p, hsa-miR-4660, hsa-miR-5698, hsa-miR-548ar-5p, hsa-miR-3157-3p,
hsa-miR-6878-3p, hsa-miR-6879-5p, hsa-miR-330-5p, hsa-miR-2682-5p, hsa-miR-4787-5p, hsa-miR-6737-5p, hsa-miR-122-5p, hsa-miR-126-5p, hsa-miR-4485-5p, hsa-miR-527, hsa-miR-4758-3p, hsa-miR-4666a-3p, hsa-miR-6737-3p, hsa-miR-7156-5p, hsa-miR-769-3p, hsa-miR-548y, hsa-miR-4288, hsa-miR-584-5p, hsa-miR-4668-3p, hsa-miR-1278, hsa-miR-7110-5p, hsa-miR-4692, hsa-miR-148a-3p, hsa-miR-373-5p, hsa-miR-20b-5p,
hsa-miR-92a-2-5p, hsa-miR-1296-5p, hsa-miR-552-3p, hsa-miR-539-3p, hsa-miR-6880-5p, hsa-miR-517-5p, hsa-miR-6875-5p, hsa-miR-3916, hsa-miR-6833-5p, hsa-miR-874-3p, hsa-miR-6850-3p, hsa-miR-6793-3p, hsa-miR-128-2-5p, hsa-miR-1298-5p, hsa-miR-3973, hsa-miR-501-5p, hsa-miR-6719-3p, hsa-miR-3606-3p, hsa-miR-4715-5p, hsa-miR-4523, hsa-miR-30d-5p, hsa-miR-548ab, hsa-miR-4495, hsa-miR-4684-3p, hsa-miR-302d-3p,
hsa-miR-762, hsa-miR-5003-5p, hsa-miR-4300, hsa-miR-5088-5p, hsa-miR-33a-5p, hsa-miR-4505, hsa-miR-6834-5p, hsa-miR-501-3p, hsa-miR-26a-2-3p, hsa-miR-4795-5p, hsa-miR-4675, hsa-miR-6124, hsa-miR-6734-5p, hsa-miR-4640-3p, hsa-miR-484, hsa-miR-532-3p, hsa-miR-211-3p, hsa-miR-15b-5p, hsa-miR-6808-5p, hsa-miR-4680-3p, hsa-miR-520h, hsa-miR-1180-5p, hsa-miR-3692-3p, hsa-miR-3609, hsa-miR-378a-3p,
hsa-miR-5703, hsa-miR-181d-5p, hsa-miR-7155-5p, hsa-miR-3151-5p, hsa-miR-3176, hsa-miR-8085, hsa-miR-3934-5p, hsa-miR-3123, hsa-miR-8076, hsa-miR-664a-3p, hsa-miR-6881-3p, hsa-miR-4719, hsa-miR-335-3p, hsa-miR-3126-5p, hsa-miR-6797-3p, hsa-miR-4641, hsa-miR-27a-5p, hsa-miR-4697-5p, hsa-miR-548as-5p, hsa-miR-8064, hsa-miR-7849-3p, hsa-miR-1226-5p, hsa-miR-155-3p, hsa-miR-6777-3p, hsa-miR-523-5p,
hsa-miR-935, hsa-miR-3124-3p, hsa-miR-877-5p, hsa-miR-19b-1-5p, hsa-miR-6748-5p, hsa-miR-1260b, hsa-miR-939-3p, hsa-miR-657, hsa-miR-4646-5p, hsa-miR-3190-5p, hsa-miR-10b-5p, hsa-miR-18a-5p, hsa-miR-10a-5p, hsa-miR-6826-3p, hsa-miR-603, hsa-miR-1910-3p, hsa-miR-450b-3p, hsa-miR-192-5p, hsa-miR-101-3p, hsa-miR-4755-3p, hsa-miR-7848-3p, hsa-miR-503-5p, hsa-miR-6744-3p, hsa-miR-4687-5p, hsa-miR-449b-3p,
hsa-miR-7703, hsa-miR-3166, hsa-miR-7150, hsa-miR-1273h-3p, hsa-miR-4642, hsa-miR-193b-3p, hsa-miR-32-5p, hsa-miR-3127-3p, hsa-miR-563, hsa-miR-142-5p, hsa-miR-6127, hsa-miR-146a-5p, hsa-miR-19b-2-5p, hsa-miR-526b-5p, hsa-miR-642b-3p, hsa-miR-519b-3p, hsa-miR-130b-3p, hsa-miR-3162-5p, hsa-miR-1225-3p, hsa-miR-522-5p, hsa-miR-302c-5p, hsa-miR-4427, hsa-miR-6809-3p, hsa-miR-451b, hsa-miR-222-5p,
hsa-miR-6730-3p, hsa-miR-6863, hsa-miR-4311, hsa-miR-522-3p, hsa-miR-892a, hsa-miR-6870-5p, hsa-miR-6887-3p, hsa-miR-4713-5p, hsa-miR-3689d, hsa-miR-6770-5p, hsa-miR-665, hsa-miR-1224-5p, hsa-miR-6804-3p, hsa-miR-5580-3p, hsa-miR-377-3p, hsa-miR-7111-3p, hsa-miR-4667-5p, hsa-miR-6787-3p, hsa-miR-2278, hsa-miR-384, hsa-miR-7158-5p, hsa-miR-1269a, hsa-miR-6792-5p, hsa-miR-6741-3p, hsa-miR-184,
hsa-miR-124-3p, hsa-miR-548q, hsa-miR-4426, hsa-miR-6814-5p, hsa-let-7a-5p, hsa-miR-128-1-5p, hsa-miR-26a-1-3p, hsa-miR-548aq-3p, hsa-miR-1915-3p, hsa-miR-1294, hsa-miR-3927-3p, hsa-miR-1343-5p, hsa-miR-519a-3p, hsa-miR-302c-3p, hsa-miR-151a-3p, hsa-miR-196a-5p, hsa-miR-1273h-5p, hsa-miR-627-5p, hsa-miR-4524a-5p, hsa-miR-3928-3p, hsa-miR-608, hsa-miR-302e, hsa-miR-297, hsa-miR-141-5p, hsa-miR-3173-5p,
hsa-miR-3064-5p, hsa-miR-147a, hsa-miR-1825, hsa-miR-6847-5p, hsa-miR-651-3p, hsa-miR-30c-5p, hsa-miR-548x-5p, hsa-miR-326, hsa-miR-6755-5p, hsa-miR-520c-5p, hsa-miR-1185-1-3p, hsa-miR-548at-3p, hsa-miR-5571-5p, hsa-miR-7157-3p, hsa-miR-5589-5p, hsa-miR-4713-3p, hsa-miR-375-3p, hsa-miR-373-3p, hsa-miR-363-5p, hsa-miR-194-5p, hsa-miR-6165, hsa-miR-33b-5p, hsa-miR-4483, hsa-miR-548c-5p, hsa-miR-6893-5p,
hsa-miR-545-3p, hsa-miR-7976, hsa-miR-7158-3p, hsa-miR-3125, hsa-miR-548x-3p, hsa-miR-4639-5p, hsa-miR-4472, hsa-miR-3182, hsa-miR-1288-3p, hsa-miR-5588-3p, hsa-let-7b-5p, hsa-miR-642a-5p, hsa-miR-4733-5p, hsa-miR-5187-3p, hsa-miR-3613-5p, hsa-miR-6798-5p, hsa-miR-6507-3p, hsa-miR-6885-5p, hsa-miR-548ap-3p, hsa-miR-4803, hsa-miR-3688-3p, hsa-miR-4768-5p, hsa-miR-4638-5p, hsa-miR-769-5p, hsa-miR-6892-3p,
hsa-miR-129-5p, hsa-miR-6818-5p, hsa-miR-25-3p, hsa-miR-34b-3p, hsa-miR-656-5p, hsa-miR-4327, hsa-miR-6083, hsa-miR-150-5p, hsa-miR-502-3p, hsa-miR-6077, hsa-miR-548ac, hsa-miR-1914-5p, hsa-miR-466, hsa-miR-5587-5p, hsa-miR-432-5p, hsa-miR-5010-3p, hsa-miR-3179, hsa-miR-4758-5p, hsa-miR-548az-5p, hsa-miR-96-5p, hsa-miR-2276-5p, hsa-miR-4656, hsa-miR-4655-5p, hsa-miR-6859-5p, hsa-miR-4273,
hsa-miR-548n, hsa-miR-103a-3p, hsa-miR-223-5p, hsa-miR-6504-5p, hsa-miR-1972, hsa-miR-7973, hsa-miR-548g-5p, hsa-miR-548at-5p, hsa-miR-374a-5p, hsa-miR-127-5p, hsa-miR-3616-3p, hsa-miR-4286, hsa-miR-488-5p, hsa-miR-7847-3p, hsa-miR-6794-5p, hsa-miR-6749-3p, hsa-miR-513c-3p, hsa-miR-548i, hsa-miR-6778-3p, hsa-miR-3665, hsa-miR-3661, hsa-miR-766-5p, hsa-miR-216a-5p, hsa-miR-559, hsa-miR-1229-3p,
hsa-miR-548av-5p, hsa-miR-320e, hsa-miR-618, hsa-miR-570-5p, hsa-miR-545-5p, hsa-miR-181a-5p, hsa-miR-4780, hsa-miR-548t-3p, hsa-miR-100-5p, hsa-miR-4728-5p, hsa-miR-5583-3p, hsa-miR-7844-5p, hsa-miR-548h-5p, hsa-miR-1307-3p, hsa-miR-202-3p, hsa-miR-3611, hsa-miR-142-3p, hsa-miR-4786-5p, hsa-miR-154-5p, hsa-miR-136-5p, hsa-miR-3689a-3p, hsa-miR-19a-3p, hsa-miR-3976, hsa-miR-3685, hsa-miR-3065-3p,
hsa-miR-3919, hsa-miR-6875-3p, hsa-miR-6715a-3p, hsa-miR-380-5p, hsa-miR-650, hsa-miR-4481, hsa-miR-4701-5p, hsa-miR-340-5p, hsa-miR-300, hsa-miR-5590-3p, hsa-miR-548ah-3p, hsa-miR-660-3p, hsa-miR-3126-3p, hsa-miR-8087, hsa-miR-370-5p, hsa-miR-6826-5p, hsa-miR-619-5p, hsa-miR-4446-3p, hsa-miR-920, hsa-miR-548b-5p

microRNA set: methylated histone binding (GO:0035064)
